Organism: Drosophila melanogaster
Source: TFLink, small- and large-scale evidence

Targets (4):
CaMKI CG8132 RpL34b RpS3A

Transcription factor: HHEX (Hematopoietically expressed homeobox)
